Parkinson's disease 1
Xenopus tropicalis, Alliance of Genome Resources disease annotations

A late onset Parkinson's disease that has material basis in mutation in the SNCA gene, which encodes alpha-synuclein, on chromosome 4q22.1.

Identifier: DOID:0060367
Synonyms: atypical Parkinson's disease; atypical Parkinson disease; autosomal dominant Parkinson's disease; autosomal dominant Parkinson's disease 1; autosomal dominant Parkinson's disease 1, Lewy body; autosomal dominant Parkinson disease
Parent terms: is a autosomal dominant disease; is a late onset Parkinson's disease
Evidence codes: IEA electronic annotation

Associated genes (2):
- faah2 (fatty acid amide hydrolase 2): implicated via orthology, IEA based on CG7900 (Dme)
- snca (synuclein alpha): implicated via orthology, IEA based on SNCA (Hsa), Snca (Mmu)
